protein targeting to peroxisome
Danio rerio, Gene Ontology annotations

The process of directing proteins towards the peroxisome, usually using signals contained within the protein.

Identifier: GO:0006625
Synonyms: protein-peroxisome targeting
Parent terms: is a protein targeting; is a establishment of protein localization to peroxisome
Aspect: biological process
Evidence codes: IBA biological aspect of ancestor

Genes annotated directly (1):
- lonp2 (lon peptidase 2, peroxisomal): involved in, IBA
